Autosomal dominant intermediate Charcot-Marie-Tooth disease type C ORPHA:100045
Homo sapiens, Enrichr library Orphanet Augmented 2021

Set type: genes associated with a disease
Resource: http://www.orphadata.org/

Genes (101):
MRPL37, ABCF2, EFTUD2, NOLC1, CCDC86, FARSA, AUNIP, AIRIM, NOP2, TRAIP, NONO, TUBA1B, CCT7, XPO5, SAE1, RAN, UCK2, RANGAP1, SF3B3, HASPIN, SHMT2, EPRS1, NAT10, PA2G4, PFAS,
STIP1, TSR1, NLE1, ILF2, SF3A3, EIF3I, NPM1, RANBP1, EIF5A, AARS1, CTPS1, RUVBL2, EBNA1BP2, MRTO4, CDT1, PPIA, NUP93, CDC45, TIMM44, RCC1, SSRP1, KPNA2, PRMT5, YARS1, PSMB2,
TEDC2, HSP90AB1, IMPDH2, MARS1, GTPBP4, PSAT1, GARS1, PES1, GART, PAICS, TRAP1, FEN1, TUBB, MTHFD2, EXOSC2, RNASEH2A, TARS1, NOC2L, BYSL, OGFOD1, CCT3, SARS1, CDCA5, NME1, EIF3B,
XRCC6, PPM1G, CDCA8, SLC7A1, CDC25A, CCT8, CHAC1, ENO1, SLC7A5, XPOT, SNRNP40, FARSB, C19orf48P, ASNS, TUBG1, MCM4, ORC1, UBE2S, UTP4, NUP188, PGAM5, NOP56, CENPO, IARS1, C1QBP,
MTHFD1L
